Organism: Mus musculus
Source: miEAA, miRTarBase mature

microRNAs (7):
mmu-miR-129-5p, mmu-miR-17-5p, mmu-miR-218-5p, mmu-miR-340-5p, mmu-miR-5104, mmu-miR-590-3p, mmu-miR-669n

microRNA set: Atxn3
